TMED8 (Homo sapiens): relations recorded in curated interaction databases

TMED8 interacts with ADTRP (IntAct/BioGRID) [PMID 32296183]; AMIGO2 (IntAct/BioGRID) [PMID 32296183]; APOL2 (IntAct/BioGRID) [PMID 32296183]; ARL6IP1 (IntAct/BioGRID) [PMID 32296183]; ATE1 (BioGRID) [PMID 33961781]; AVPR1B (BioGRID) [PMID 33961781]; C10orf67 (IntAct/BioGRID) [PMID 32296183]; CANX (IntAct/BioGRID) [PMID 29568061]; CD8B (BioGRID) [PMID 33961781]; CFTR (IntAct) [PMID 36012204]; CIAO2A (IntAct/BioGRID) [PMID 32296183]; CMTM5 (IntAct/BioGRID) [PMID 32296183]; CMTM6 (IntAct/BioGRID) [PMID 32296183]; CYB561D1 (IntAct/BioGRID) [PMID 32296183]; DEFB129 (IntAct/BioGRID) [PMID 32296183]; DERL1 (IntAct/BioGRID) [PMID 32296183]; DGAT2L6 (IntAct/BioGRID) [PMID 32296183]; EI24 (IntAct/BioGRID) [PMID 32296183]; ELOVL5 (BioGRID) [PMID 34079125]; FUNDC1 (BioGRID) [PMID 33961781]; FZD10 (IntAct/BioGRID) [PMID 28514442, 33961781]; GALR3 (BioGRID) [PMID 33961781]; GPR183 (IntAct/BioGRID) [PMID 26186194, 28514442, 33961781]; GPR34 (BioGRID) [PMID 33961781]; H4C7 (IntAct/BioGRID) [PMID 32296183].
TMED8 interacts with HRAS (IntAct) [PMID 30194290]; KCNJ10 (IntAct/BioGRID) [PMID 26186194, 28514442, 33961781]; KRAS (IntAct/BioGRID) [PMID 30194290]; LAPTM4A (IntAct/BioGRID) [PMID 32296183]; LRRTM3 (BioGRID) [PMID 33961781]; MAFB (BioGRID) [PMID 33961781]; MDK (IntAct/BioGRID) [PMID 32296183]; MMGT1 (IntAct/BioGRID) [PMID 32296183]; MRPL41 (IntAct/BioGRID) [PMID 32296183]; MRPS18B (IntAct/BioGRID) [PMID 32296183]; MTIF3 (IntAct/BioGRID) [PMID 32296183]; NDUFA12 (IntAct/BioGRID) [PMID 32296183]; NEDD4L (BioGRID) [PMID 32811647]; NRAS (IntAct) [PMID 30194290]; OTULINL (BioGRID) [PMID 31056421]; P2RX1 (IntAct/BioGRID) [PMID 28514442, 33961781]; PTGER3 (IntAct/BioGRID) [PMID 26186194, 28514442, 33961781]; RAB7A (BioGRID) [PMID 34432599]; RAP1GDS1 (BioGRID) [PMID 33961781]; REEP6 (IntAct/BioGRID) [PMID 32296183]; SEC61B (BioGRID) [PMID 34079125, 35271311]; SEC62 (BioGRID) [PMID 34079125]; SERP2 (IntAct/BioGRID) [PMID 32296183]; SMAD2 (BioGRID) [PMID 33961781]; SSR1 (BioGRID) [PMID 34079125].
TMED8 interacts with STX8 (IntAct/BioGRID) [PMID 32296183]; SUSD3 (IntAct/BioGRID) [PMID 32296183]; TLCD5 (BioGRID) [PMID 33961781]; TMEM115 (IntAct/BioGRID) [PMID 32296183]; TMEM121 (IntAct/BioGRID) [PMID 32296183]; TMEM218 (IntAct/BioGRID) [PMID 32296183]; TMEM254 (IntAct/BioGRID) [PMID 32296183]; TRAM1L1 (IntAct/BioGRID) [PMID 32296183]; TRIM67 (BioGRID) [PMID 36215168]; TSEN2 (IntAct/BioGRID) [PMID 28514442, 33961781]; UNC50 (IntAct/BioGRID) [PMID 32296183]; XPO1 (BioGRID) [PMID 26673895]; ZDHHC16 (IntAct/BioGRID) [PMID 32296183].